Organism: Homo sapiens
Source: DGIdb

Targets (6):
- HTR3A (5-hydroxytryptamine receptor 3A): inhibitor; ChEMBL
- HTR3B (5-hydroxytryptamine receptor 3B): inhibitor; ChEMBL
- HTR3C (5-hydroxytryptamine receptor 3C): inhibitor; ChEMBL
- HTR3D (5-hydroxytryptamine receptor 3D): inhibitor; ChEMBL
- HTR3E (5-hydroxytryptamine receptor 3E): inhibitor; ChEMBL
- HTR4 (5-hydroxytryptamine receptor 4): agonist; ChEMBL, GuideToPharmacology, TTD, TdgClinicalTrial

Compound: MOSAPRIDE
